spermatogenic failure 22
Rattus norvegicus, Rat Genome Database disease ontology annotations

A spermatogenic failure that is characterized by autosomal recessive inheritance of spermatocyte maturation arrest resulting in azoospermia that has material basis in mutation in the MEIOB gene on chromosome 16p13.

Identifier: DOID:0070177
Synonyms: SPGF22
Parent terms: is a autosomal recessive disease; is a spermatogenic failure; is a azoospermia
Evidence codes: ISO sequence orthology

Genes annotated directly (1):
- Meiob (meiosis specific with OB-fold): ISO from ClinVar; ISO from OMIM
